Organism: Homo sapiens
Source: HGNC gene groups

Members (3):
- LANCL3
- LANCL2
- LANCL1

Gene group: LanC like family (LANCL)
LanCL enzymes respond to sites of protein damage arising from conversion of phosphorylated Ser and Thr residues into highly reactive non-canonical amino acids, catalyzing irreversible capping of the residues with glutathione. References: PMID:33932340.
Identifier: HGNC group 3747
